GO term: L-malate dehydrogenase (NAD+) activity
Species: Danio rerio
Database: Gene Ontology annotations
Description: Catalysis of the reaction: (S)-malate + NAD+ = oxaloacetate + NADH + H+.
Identifier: GO:0030060
Synonyms: NAD-L-malate dehydrogenase activity
Parent terms: is a malate dehydrogenase activity; is a oxidoreductase activity, acting on the CH-OH group of donors, NAD or NADP as acceptor
Aspect: molecular function
Evidence codes: IBA biological aspect of ancestor; IEA electronic annotation; ISS sequence or structural similarity

Genes annotated directly (3):
- mdh1aa (malate dehydrogenase 1Aa, NAD (soluble)): enables, IEA; IBA; ISS PMID:12612830
- mdh1ab (malate dehydrogenase 1Ab, NAD (soluble)): enables, IEA; ISS PMID:12612830
- mdh1b (malate dehydrogenase 1B, NAD (soluble)): enables, IBA
